GRB14 (Homo sapiens): relations recorded in curated interaction databases

GRB14 interacts with AKAP9 (BIND) [PMID 14623284]; APLP1 (BIND) [PMID 14623284]; ARHGEF11 (BIND) [PMID 14623284]; ARL4D (BIND) [PMID 14623284]; ATF4 (BIND) [PMID 14623284]; BCL2A1 (BIND) [PMID 14623284]; CDC5L (BioGRID) [PMID 21988832]; CEP290 (BIND) [PMID 14623284]; CFB (BioGRID) [PMID 33961781]; CHFR (BioGRID) [PMID 25578860]; CSNK2A1 (IntAct) [PMID 24535599]; CSNK2B (IntAct) [PMID 24535599]; DAPK3 (BioGRID) [PMID 12242277]; DMTN (BIND) [PMID 14623284]; EGFR (BioGRID/HPRD) [PMID 8647858]; EPDR1 (BioGRID) [PMID 33961781]; ERBB2 (BioGRID) [PMID 22973453]; FGFR1 (BioGRID/HPRD) [PMID 10713090, 20932831]; FRS3 (IntAct/BioGRID) [PMID 25814554]; FTCD (BioGRID) [PMID 11278563]; GIGYF1 (BioGRID) [PMID 16037382]; GIGYF2 (BioGRID) [PMID 16037382]; GOLGA2 (BIND/IntAct/BioGRID) [PMID 14623284, 32296183]; GPR50 (BIND) [PMID 14623284]; GRIPAP1 (BIND) [PMID 14623284].
GRB14 interacts with GSK3B (IntAct) [PMID 24535599]; HCK (IntAct/BioGRID) [PMID 25814554]; IGF1R (IntAct/BioGRID) [PMID 21988832]; IMMT (BIND) [PMID 14623284]; INSR (IntAct/DIP/BioGRID/HPRD) [PMID 11726652, 16582879, 16934761, 19648926, 24535599]; IRS1 (HPRD) [PMID 9748281]; KALRN (BIND) [PMID 14623284]; KATNAL1 (BIND) [PMID 14623284]; MAP3K14 (HPRD) [PMID 12853971]; MET (IntAct/BioGRID) [PMID 24728074]; MGAT3 (BIND) [PMID 14623284]; NDE1 (BIND) [PMID 14623284]; NFKB1 (IntAct) [PMID 20195357]; NRAS (IntAct/DIP) [PMID 19648926]; PDGFRA (HPRD) [PMID 8647858]; PDGFRB (BioGRID/HPRD) [PMID 8647858]; PLCG1 (BioGRID) [PMID 20932831]; PPFIA4 (BIND) [PMID 14623284]; PRKCZ (BioGRID/HPRD) [PMID 12242277]; SMARCE1 (BIND) [PMID 14623284]; SPTAN1 (BIND) [PMID 14623284]; SQSTM1 (HPRD) [PMID 12242277]; STK26 (IntAct/BioGRID) [PMID 25814554]; TEK (HPRD) [PMID 10521483]; TNKS2 (BioGRID/HPRD) [PMID 11278563].
GRB14 interacts with TNS2 (BIND) [PMID 14623284]; TRIM27 (IntAct/BioGRID) [PMID 32296183]; TRIM55 (BioGRID) [PMID 31391242].